FLC binding targets
Arabidopsis thaliana, Plant Cistrome DAP-seq (O'Malley et al. 2016)

Family: MADS
Product: K-box region and MADS-box transcription factor family protein
GEO sample: GSM1925398
Assay: DAP-seq on PCR-amplified, unmethylated leaf genomic DNA
Peaks: 458
Target rule: peak summit from 1,000 bp upstream to 200 bp downstream of the gene start

Genes with a peak near their start (166):
AT3G57680 CAM2 AT1G50760 AT5G64780 MYB14 HESO1 AT2G07739 AT3G03776 AP1 AT2G08986 AT1G31670 SCRL6 AT5G39970 TOC159 AT3G51090 AT1G77525 AT2G07687 4CL1 MTM2 TRE1 GRP2B AGO3 AT4G13620 IQD25 CBSX3
AT2G40570 AT1G09600 AT3G12180 AT2G28060 AT1G01540 AT5G35698 KUP3 AT1G17744 AT1G77530 AT2G23680 AT5G53020 AT1G09510 RD26 AO4 AT3G47800 AT5G10950 EMB3101 AGL79 NAC073 AT5G06060 AT2G01023 AT5G45720 SHP2 AT1G09550 AT2G40560
AT5G38565 ERMO2 AT3G41979 AT3G44810 AT1G44010 AT1G17310 IMPA-7 CAM3 AT3G05725 AT5G64030 AT4G14720 AT5G01860 AT2G32295 AT1G28180 AT5G13030 AT2G07764 EDA2 NRAMP6 AT3G14220 AT2G16586 GDU6 AT3G45810 AT1G17330 AT5G03995 AT1G49640
PGL34 BBM AT1G69252 AT1G56555 AT2G25565 EMS1 AT1G33530 AT3G21330 AT5G35580 BBX13 AT4G35837 CCR1 CSLG3 SSP4b AT4G02480 MOS2 AT3G27325 AT3G25727 AGL86 AT2G01160 YUC2 AT2G31560 GAUT10 AT3G45950 SRG3
UMAMIT6 AT3G06440 AT4G35840 AT1G09710 UBQ9 AT2G46995 NAP12 AGL38 AT4G32790 AT2G45500 AT1G13360 AT3G22180 ATCSLB05 HYL1 AT5G03700 AT5G10060 AT5G57567 AT3G45955 AT5G53610 AT1G69170 AT3G49420 AT5G60710 AT2G17830 AT4G18150 AT3G45673
AT1G32600 AT3G07110 AT1G67855 AT2G01010 AT4G31040 AT4G09100 AT4G10530 AT3G53235 AT1G30473 AT3G62930 RHD4 PHYA AT5G64790 TAP38 AT1G26720 AT5G24710 AT2G33509 A/N-InvA ACA1 AT2G19460 AT5G03285 AT3G59260 TBL14 AT4G08520 AT1G77290
AT3G59250 ZIP2 AT5G58900 NRT1:2 FHY3 AT1G22460 RABA5E DEG3 AT1G10745 AP3 AT3G22275 AT4G09950 AT1G68600 TGG1 PP2-A7 ATG18C
